# Renal Cell Dysplasia

Organism: Homo sapiens
Source: Enrichr library DisGeNET
Set type: genes associated with a disease
Resource: https://www.disgenet.org

Genes (12):
HSP90AA1 DACH1 ESR1 CITED1 LMX1B QRSL1 JAG1 BMP4 PAX2 GATA3 NOTCH2 KDM6A
